GO term: symbiont-mediated evasion of recognition by host complement
Species: Escherichia coli K-12
Database: Gene Ontology annotations
Description: A process by which a symbiont avoids the effects of recognition by host  complement by altering molecules on the symbiont surface. The host is defined as the larger of the organisms involved in a symbiotic interaction.
Identifier: GO:0141178
Synonyms: symbiont-mediated evasion of host complement
Parent terms: is a symbiont-mediated evasion of recognition by host innate immune effector
Aspect: biological process
Evidence codes: EXP inferred from experiment

Genes annotated directly (1):
- prc (tail-specific protease): involved in, EXP PMID:22825444
